H1R.appp
Caenorhabditis elegans, WormBase anatomy annotations

Postembryonic seam hypodermal cells, make alae; of pedigree H1R.appp.

Identifier: WBbt:0004772
Parent terms: is a se seam cell

Genes expressed here (1):
- lon-3 (Cuticle collagen lon-3): WBPaper00005272
